Structure: TL.p
Species: Caenorhabditis elegans
Database: Alliance of Genome Resources curated wild-type expression
Description: cell, which is the posterior descendent of TL.
Identifier: WBbt:0006996
Parent terms: is a post-embryonic cell

Genes expressed here (8):
- ceh-20 (Homeobox protein ceh-20): (Nematoda Life Stage, in situ reporter) PMID:16824957
- dpy-22 (Mediator of RNA polymerase II transcription subunit 12): (Nematoda Life Stage, in situ reporter) PMID:15790964
- let-19 (Mediator of RNA polymerase II transcription subunit 13): (Nematoda Life Stage, in situ reporter) PMID:15790964
- lin-17 (Frizzled-4): (Nematoda Life Stage, in situ reporter) PMID:16631156
- mom-2 (Protein mom-2): (Nematoda Life Stage, in situ reporter) PMID:19154732
- psa-3 (Transcriptional coregulator psa-3): (Nematoda Life Stage, in situ reporter) PMID:16824957
- tcl-2 (T-cell defective protein 2): (Nematoda Life Stage, in situ reporter) PMID:12679102
- tlp-1 (Zinc finger protein tlp-1): (Nematoda Life Stage, in situ reporter) PMID:11880358
